Fibroblast, Skin
Mus musculus, CellMarker 2.0

Cell Ontology: CL:0000057
Papers: Distinct Regulatory Programs Control the Latent Regenerative Potential of Dermal Fibroblasts during Wound Healing. Cell stem cell 2020 (PMID 32755548) | Defining Epidermal Basal Cell States during Skin Homeostasis and Wound Healing Using Single-Cell Transcriptomics. Cell reports 2020 (PMID 32187560) | Single-cell RNA-Seq reveals the transcriptional landscape and heterogeneity of skin macrophages in Vsir -/- murine psoriasis. Theranostics 2020 (PMID 32929361) | Lef19 expression in fibroblasts maintains developmental potential in adult skin to regenerate wounds. eLife 2020 (PMID 32990218) | BMP signaling: at the gate between activated melanocyte stem cells and differentiation. Genes & development 2020 (PMID 33184221) | OVOL1 Regulates Psoriasis-Like Skin Inflammation and Epidermal Hyperplasia. The Journal of investigative dermatology 2020 (PMID 33333123) | The serine proteases dipeptidyl-peptidase 4 and urokinase are key molecules in human and mouse scar formation. Nature communications 2021 (PMID 34716325) | NF-κB perturbation reveals unique immunomodulatory functions in Prx1 + fibroblasts that promote development of atopic dermatitis. Science translational medicine 2022 (PMID 35108061)
Tissue: Skin
Condition: normal

Marker genes (13):
- Ace (angiotensin I converting enzyme): experiment (PMID 32929361)
- Col1a2 (collagen, type I, alpha 2): experiment (PMID 32187560, 33333123)
- Col1a1 (collagen, type I, alpha 1): experiment (PMID 34716325)
- Runx1 (runt related transcription factor 1): experiment (PMID 32755548)
- Prrx1 (paired related homeobox 1): experiment (PMID 35108061)
- Il1r2 (interleukin 1 receptor, type II): experiment (PMID 33333123)
- Fabp5 (fatty acid binding protein 5, epidermal): experiment (PMID 32755548)
- En1 (engrailed 1): experiment (PMID 32990218, 35108061)
- Dpp4 (dipeptidylpeptidase 4): experiment (PMID 35108061)
- Crabp1 (cellular retinoic acid binding protein I): experiment (PMID 32755548)
- Pglyrp1 (peptidoglycan recognition protein 1): experiment (PMID 32929361)
- Twist2 (twist basic helix-loop-helix transcription factor 2): experiment (PMID 32990218)
- Pdgfra (platelet derived growth factor receptor, alpha polypeptide): reported as CD140a; experiment (PMID 32990218, 33184221)
